# ZNF264 (zinc finger protein 264)

Organism: Homo sapiens
Source: ChEA3 tissue library, innate immunity
Content: genes co-expressed with the factor in samples of this tissue

Co-expressed genes (300):
AGO3 MIGA1 TNRC6B PCDHA4 SCAI LRIG2 FTO ZNF8 INTU ZNF445 TRMT9B GPALPP1 ZNF529 ZNF471 RUFY2 KAT6A ZNF568 GJC1 KPNA5 MBD5 ZNF605 ZSCAN30 ZFP30 ZNF677 ZNF347
DDX6 ZNF91 C3orf70 ODF2L ZNF329 CCDC90B NF1 ZNF714 USP49 XKR4 ZNF37BP ZFP14 CSMD3 SBF2 ARHGEF12 CDKL5 ORC4 RPGRIP1L ATP10B KMT2A MINDY2 GOLM2 TLCD2 ZNF587 BRD10
ZNF667 FER PROX1 ZC3H6 RBMS3 TMEM106B BAZ2B TCEANC2 UBN2 TBC1D32 RO60 PIAS2 LCOR GTF2IRD2B ZC3H14 ASTN2 GPR137C CFAP54 FBXL2 ZNF431 FAM227A SREK1 PLEKHH2 CPLANE1 DOCK7
ZNF320 ZNF292 TAOK1 DNMT3A CCDC180 STK33 BLOC1S6 UBE3A CEP97 SLC29A4 ZNF772 FOXK1 BCLAF3 ACVR2B CDH8 ALG10B SLC4A8 ZNF148 UBXN7 C12orf76 AKAP9 SANBR DNAL1 HECW1 NKAPD1
HACE1 DPY19L3 BMPR1A EFHC1 CSMD1 DISP2 PLEKHA6 LCLAT1 RYR3 ZNF644 LSAMP ZKSCAN1 MSI1 NCAM1 LIPG MAGI2 KLHL7 ZNF470 SAMD5 PHC3 WDR17 ZNF253 GOLGB1 ANGEL2 BOD1L1
TMEM45A LATS1 KAT6B SLC7A14 ANKRD12 EPB41L4A GHR RNFT2 HOOK3 ZNF542P POU2F1 DCAF10 CCDC30 LLNLF-187D8.1 TNRC6A SVOP TLCD5 VLDLR PTBP2 AS3MT DPPA4 RAPGEF4 PDS5B USP33 RNF150
SLC25A16 IFT81 PLCE1 CNTNAP3B YIPF4 TMEM67 CRB1 ATRX LRRC49 FAR2P2 ZRANB1 GPR173 RFTN2 MIPOL1 ZBTB37 ZNF558 FGF13 CPT1C DBT GABRB3 SCN1A ZNF395 SLMAP PHF20L1 ZNF785
KIF3B DMD ZMYM2 ZNF891 BDP1 HUNK TFDP2 CLASP1 NEK1 MATCAP2 CBFA2T2 SLC35A3 CELF4 UBXN2A DHX36 MED28 RNF157 AVL9 CSPG4P12 NEGR1 IFT22 SOX6 GPRASP3 KIAA1143 ZBTB8A
TTBK2 C17orf75 MCF2L2 RILPL1 PM20D2 ATXN2 HERC4 PCNX4 UGGT2 PUM1 MRTFB PRKAA2 DDHD2 NSD3 AP3B2 SLC25A36 FAM161A TMEM182 DNAJC18 ZNF793 RP11-722G7.1 APC SLITRK5 EFNA5 SRGAP2B
DPY19L4 GARNL3 DNASE1 ZNF776 CLASP2 ARL10 PUS7L UNC80 RIMS1 ALDH6A1 NME7 ASB3 RSF1 SETD5 TNKS CNKSR2 ZNF397 USF3 RIMS2 GARRE1 FSIP2 TTLL7 TNRC6C ACTR3B SPIRE2
WIPF2 MTX3 DAAM1 CECR2 CHD6 CHD7 PHIP MAN1A2 POFUT4 NCALD PAWR TACC2 CLCC1 HSPA4L ZNF197 EPM2AIP1 TMEM68 SFT2D3 SOCS7 RSBN1 ZYG11B TTC17 TBL1XR1 TMEM170A SYT14
ARHGEF10 ZDBF2 ZNF154 PAAF1 MACROD2 IFT38 ZBTB44 LRRC58 B3GALT1 LRRC37BP1 GABRG3 INPP5F VMA21 ERCC4 ZBTB35 SYT5 SMAD2 PSIP1 OTUD3 GAN NAPG ZNF770 ZNF621 SAMD8 WDR19
